# retinol

Organism: Homo sapiens
Source: DSigDB
Evidence: approved drug, ChEMBL activity

Targets (6):
- ALDH1A1 (aldehyde dehydrogenase 1 family member A1): Potency 5967.2 nM; Potency 25118.9 nM
- CXCL8 (C-X-C motif chemokine ligand 8): Potency 37578.0 nM
- ESR1 (estrogen receptor 1): Potency 3162.3 nM
- KCNH2 (potassium voltage-gated channel subfamily H member 2): Potency 14125.4 nM
- NFE2L2 (NFE2 like bZIP transcription factor 2): Potency 42163.2 nM; Potency 68589.6 nM
- RARA (retinoic acid receptor alpha)
